# 282 min post first-cleavage Ce

Organism: Caenorhabditis elegans
Source: WormBase development annotations

The time period encompassing the 282nd minute post first cleavage at 20 Centigrade with respect to Sulston's lineage tree.

Genes expressed at this stage: WBPaper00040986 (79):
- alr-1 (Homeobox ARX homolog alr-1)
- ama-1 (DNA-directed RNA polymerase II subunit RPB1)
- attf-4 (AT hook-containing protein attf-4)
- B0310.2 (C2H2-type domain-containing protein;Putative zinc finger protein B0310.2)
- C25D7.10 (TPT domain-containing protein)
- C50F7.5 (Basic proline-rich protein)
- cdc-5L (Cell division cycle 5-like protein)
- ceh-16 (Homeobox protein engrailed-like ceh-16)
- ceh-21 (Homeobox protein ceh-21)
- ceh-32 (Homeobox protein ceh-32)
- ceh-36 (Homeobox protein ceh-36)
- ceh-41 (Homeobox domain-containing protein)
- ceh-43 (Homeobox domain-containing protein;Homeobox protein ceh-43)
- ceh-6 (Homeobox protein ceh-6)
- cep-1 (Transcription factor cep-1)
- cnd-1 (Neurogenic differentiation factor 1)
- dhhc-10 (Palmitoyltransferase)
- die-1 (C2H2-type domain-containing protein)
- dpl-1 (Transcription factor dpl-1)
- dpy-31 (Zinc metalloproteinase dpy-31)
- dsl-1 (Delta-like protein dsl-1)
- eef-1A.1 (Elongation factor 1-alpha)
- egl-27 (Egg-laying defective protein 27;GATA-type domain-containing protein)
- egl-5 (Homeobox protein egl-5)
- elt-1 (GATA-type domain-containing protein;Transcription factor elt-1)
- elt-6 (Transcription factor elt-6)
- eor-1 (C2H2-type domain-containing protein;Zinc finger protein)
- F16B12.6 (DUF7747 domain-containing protein)
- F21D5.9 (C2H2-type domain-containing protein)
- fkh-4 (Forkhead box protein fkh-4)
- gadr-1 (pseudo)
- ges-1 (Gut esterase 1)
- glp-1 (glp-1/Notch intracellular domain)
- hlh-16 (BHLH domain-containing protein)
- hlh-3 (Helix-loop-helix protein 3)
- lin-11 (Protein lin-11)
- lin-26 (Transcription factor lin-26)
- lin-32 (Protein lin-32)
- lin-39 (Homeobox protein lin-39)
- lsy-27 (Zinc finger protein lsy-27)
- mab-5 (Homeobox protein mab-5)
- madf-10 (MADF domain-containing protein)
- mep-1 (MOG interacting and ectopic P-granules protein 1)
- mir-57 (ncRNA)
- mnm-2 (Zinc finger protein mnm-2)
- moe-3 (CCCH-type zinc finger protein moe-3)
- myrf-2 (Myelin regulatory factor homolog 2, N-terminal)
- nfyb-1 (Nuclear transcription factor Y subunit nfyb-1)
- nhr-171 (Nuclear receptor domain-containing protein)
- nhr-2 (Nuclear hormone receptor family member nhr-2)
- nhr-23 (Nuclear hormone receptor family member nhr-23)
- nhr-25 (Nuclear hormone receptor family member nhr-25)
- nhr-49 (NR LBD domain-containing protein;Nuclear hormone receptor family member nhr-49)
- nhr-67 (Nuclear hormone receptor family member nhr-67)
- nhr-68 (NR LBD domain-containing protein;Nuclear hormone receptor family member nhr-68)
- nhr-69 (Nuclear hormone receptor family member nhr-69)
- pal-1 (Homeobox protein pal-1)
- pbrm-1 (Bromo domain-containing protein;HMG box domain-containing protein)
- pgp-3 (Multidrug resistance protein pgp-3)
- pha-4 (Defective pharyngeal development protein 4)
- pros-1 (Homeobox protein prospero homolog 1)
- R144.3 (C2H2-type domain-containing protein)
- rad-54.L2 (Helicase ARIP4;Helicase ATP-binding domain-containing protein)
- rbm-26 (C3H1-type domain-containing protein;RRM domain-containing protein)
- saeg-2 (Suppressor of activated egl-4 protein 2)
- sdz-28 (BTB domain-containing protein)
- sma-9 (Transcription factor sma-9)
- sup-37 (C2H2-type domain-containing protein)
- swsn-7 (ARID domain-containing protein;SWI/SNF chromatin remodeling complex subunit swsn-7)
- T22C8.3 (C2H2-type domain-containing protein)
- tbx-11 (Putative T-box protein 11)
- tbx-35 (T-box transcription factor tbx-35)
- tbx-8 (T-box transcription factor tbx-8)
- tbx-9 (T-box transcription factor tbx-9)
- tlp-1 (Zinc finger protein tlp-1)
- tps-2 (Alpha,alpha-trehalose-phosphate synthase;Trehalose-6-phosphate phosphatase C-terminal domain-containing protein)
- unc-130 (Forkhead box protein unc-130)
- vab-7 (Homeobox protein vab-7)
- zip-8 (bZIP transcription factor 8)

Identifier: WBls:0000393
Parent terms: is a occurrent; is a C. elegans life stage occurring during gastrulation; part of gastrulating embryo Ce
